Organism: Drosophila melanogaster
Source: TransmiR v3, ChIP-seq

Level 1: binding at a predicted promoter (51):
- dme-mir-9377
- dme-mir-87
- dme-mir-10404
- dme-mir-308
- dme-mir-4968
- dme-mir-315
- dme-mir-2a-1
- dme-mir-2b-2
- dme-mir-994
- dme-mir-304
- dme-mir-2493
- dme-mir-2a-2
- dme-mir-4978
- dme-mir-4981
- dme-mir-970
- dme-mir-4960
- dme-mir-9374
- dme-mir-4983
- dme-mir-33
- dme-mir-2281
- dme-mir-967
- dme-mir-9384
- dme-mir-2496
- dme-mir-281-2
- dme-mir-9371
- dme-mir-4975
- dme-mir-11
- dme-mir-4985
- dme-mir-4972
- dme-mir-1012
- dme-mir-4949
- dme-mir-4987
- dme-mir-184
- dme-mir-318
- dme-mir-4957
- dme-mir-263a
- dme-mir-2283
- dme-mir-996
- dme-mir-283
- dme-mir-12
- dme-mir-4962
- dme-mir-998
- dme-mir-iab-8
- dme-mir-279
- dme-mir-1005
- dme-mir-4964
- dme-mir-9370
- dme-mir-276a
- dme-mir-281-1
- dme-mir-2b-1
- dme-mir-4956

Transcription factor: insv (insensitive)
